Organism: Rattus norvegicus
Source: Gene Ontology annotations
Aspect: biological process
Evidence codes: IEA electronic annotation; ISO sequence orthology; ISS sequence or structural similarity

Genes annotated directly (7):
- Wdr19 (WD repeat domain 19): involved in, IEA; ISO
- Ttc21b (tetratricopeptide repeat domain 21B): acts upstream of or within, ISO
- Tulp3 (TUB like protein 3): involved in, IEA; ISO
- Arrb1 (arrestin, beta 1): involved in, ISS; ISO
- Ift140 (intraflagellar transport 140): involved in, IEA; ISO
- Gfy (golgi-associated, olfactory signaling regulator): acts upstream of or within, ISO
- Arrb2 (arrestin, beta 2): involved in, ISS; ISO

Genes annotated directly: involved in, ISO (6):
- Gpr45 (G protein-coupled receptor 45)
- Ift122 (intraflagellar transport 122)
- Rpgr (retinitis pigmentosa GTPase regulator)
- Wdr35 (WD repeat domain 35)
- Arl6 (ARF like GTPase 6)
- Kif3a (kinesin family member 3a)

Further genes annotated to more specific terms (11):
- Arl13a (ARF like GTPase 13A)
- Arl13b (ARF like GTPase 13B)
- Bbip1 (BBSome interacting protein 1)
- Bbs4 (Bardet-Biedl syndrome 4)
- Ift80 (intraflagellar transport 80)
- Pcare (photoreceptor cilium actin regulator)
- Rom1 (retinal outer segment membrane protein 1)
- Spata7 (spermatogenesis associated 7)
- Tub (TUB bipartite transcription factor)
- Tulp1 (TUB like protein 1)
- Zdhhc3 (zDHHC palmitoyltransferase 3)

GO term: protein localization to non-motile cilium
A process in which a protein is transported to, or maintained in, a location within a non-motile cilium.
Identifier: GO:0097499
Parent terms: is a protein localization to cilium
Child terms with annotated genes: receptor localization to non-motile cilium (5); protein localization to photoreceptor outer segment (7); protein localization to photoreceptor connecting cilium (1)
